Organism: Caenorhabditis elegans
Source: WormBase phenotype annotations

Genes whose perturbation gives this phenotype (4):
- vab-1 (Ephrin receptor 1): (allele) WBPaper00035407
- atgl-1 (PNPLA domain-containing protein;Patatin-like phospholipase domain-containing protein atgl-1): (RNAi) WBPaper00032396
- aak-2 (5'-AMP-activated protein kinase catalytic subunit alpha-2): (allele) WBPaper00032396
- efl-1 (E2F/DP family winged-helix DNA-binding domain-containing protein): (RNAi) WBPaper00031554

Phenotype: enzyme activity increased
Any variation that results in an increase in the catalytic activity of an enzyme compared to control. Catalysts are naturally occurring macromolecular substances known as enzymes. Enzymes possess specific binding sites for substrates, and are usually composed wholly or largely of protein (can include an RNA component).
Identifier: WBPhenotype:0000125
Parent terms: is a enzyme activity variant
